Organism: Macaca mulatta
Source: Gene Ontology annotations
Aspect: molecular function
Evidence codes: IBA biological aspect of ancestor; IEA electronic annotation

Genes annotated directly (5):
- PLEKHA8 (pleckstrin homology domain containing A8): enables, IBA
- PLA2G4A (phospholipase A2 group IVA): enables, IEA
- CPTP (ceramide-1-phosphate transfer protein): enables, IBA; IEA
- GLTP (glycolipid transfer protein): enables, IBA
- CERT1: enables, IBA

GO term: ceramide 1-phosphate binding
Binding to ceramide 1-phosphate.
Identifier: GO:1902387
Parent terms: is a phospholipid binding; is a anion binding; is a ceramide binding
